Compound: SJ000071821
Species: Homo sapiens
Database: DGIdb

Targets (4):
- EHMT2 (euchromatic histone lysine methyltransferase 2): DTC
- FEN1 (flap structure-specific endonuclease 1): DTC
- POLB (DNA polymerase beta): DTC
- RAD52 (RAD52 DNA repair protein): DTC
